Organism: Homo sapiens
Source: Enrichr library DepMap CRISPR GeneDependency CellLines 2023
Set type: genes whose CRISPR knockout reduces the fitness of a cancer cell line
Resource: https://depmap.org/

Genes (526):
AARS2, AASDHPPT, ABCC10, ABHD17A, ACTA1, ADAMTSL4, ADAT3, ADSS2, AFP, AHCYL1, AKTIP, ALG8, AMY2A, ANKRD11, ANKRD49, AP1G2, APH1A, ARHGAP11A, ARHGEF7, ARID1A, ARTN, ASF1A, ASPRV1, ATIC, ATL3,
ATP13A1, ATP23, ATP5MC1, ATP5ME, ATXN10, B3GAT3, B4GALT3, B4GALT7, BAP1, BCS1L, BIRC2, BLTP2, BRAP, BSN, C1orf122, C1QBP, C2CD4D, CA5A, CAD, CAMLG, CARM1, CARS2, CASC3, CASKIN2, CASTOR1,
CBR3, CCDC88B, CDK10, CDS2, CEND1, CERS2, CFDP1, CHKA, CHMP1A, CHRND, CHST8, CHTF18, CHTF8, CIZ1, CKS2, CLK2, CMIP, COA5, COASY, COIL, COMMD5, COQ2, COQ5, COQ7, COX10,
COX11, COX4I1, COX5B, COX6B1, COX6C, CPAMD8, CPOX, CRYGD, CS, CSDE1, CYB561, CYB561D1, CYB5B, CYC1, CYP27B1, DCAKD, DCPS, DDX28, DET1, DHX29, DICER1, DLD, DLST, DNASE1, DNLZ,
DOLPP1, DPM1, DPM2, DPPA5, DRG1, DROSHA, E2F3, EARS2, ECHDC2, ECSIT, EEF1AKMT3, EFNA3, EGR2, EHMT1, EHMT2, EIF4E2, EIF5AL1, ELMO2, EMC4, EMC6, ENDOG, ENO1, EP300, EPCAM, ERAL1,
ERCC8, ERI1, EXT1, EXT2, EXTL3, FAM168A, FANCM, FARS2, FERMT2, FGFR1, FKBP1A, FLII, FOSL1, FOXRED1, FPGS, FRS2, GABPB2, GABRR2, GART, GATB, GCSH, GDF1, GET1, GFM1, GFM2,
GGN, GGNBP2, GLI1, GLRX3, GLRX5, GOLGA6B, GP1BB, GPAT2, GPATCH1, GPI, GSTM4, GTPBP3, H2AC25, H2BC26, H3C10, H3C11, H3C3, HAO2, HAPLN2, HARS2, HDAC1, HDHD5, HEMK2, HES7, HEXIM1,
HIPK1, HMBS, HNRNPA2B1, HNRNPR, HOXA11, HOXB3, HOXD9, HSD17B10, HSD17B12, HSF1, IBA57, ICE2, ICMT, IDH3A, IFT70A, IGF1R, IMPDH2, INHBE, INPP5A, IPPK, ITGAV, ITGB5, JUN, KAT2A, KCNC4,
KCND3, KCNK7, KCTD10, KDM8, KIAA1143, KIF18B, KIF2C, KMT2D, KRT81, LAGE3, LARP4, LEMD2, LGALS3BP, LIAS, LIG1, LLPH, LMNA, LRRC37A3, LRRC73, LST1, LTB4R, LYL1, MARK2, MATK, MBLAC1,
MBTPS2, MCMBP, MECR, METTL1, METTL17, MGAT1, MGAT2, MICOS10, MIOS, MIPEP, MLX, MPHOSPH8, MRPL14, MRPL16, MRPL17, MRPL18, MRPL19, MRPL22, MRPL23, MRPL24, MRPL28, MRPL44, MRPL47, MRPL48, MRPL58,
MRPL9, MRPS18B, MRPS2, MRPS25, MRPS26, MRPS28, MRPS30, MRPS31, MRPS35, MRPS6, MRPS9, MRTFA, MSL1, MT1H, MTCH2, MTFMT, MTIF2, MTO1, MYBPHL, MYO18A, MZT2A, NAA35, NABP2, NAGLU, NASP,
NCKAP1, NDE1, NDUFA10, NDUFA2, NDUFA6, NDUFA8, NDUFA9, NDUFAF3, NDUFAF4, NDUFAF7, NDUFB6, NDUFB8, NDUFS1, NDUFS2, NDUFS7, NFKBIB, NFU1, NFYA, NGLY1, NKX1-2, NME2, NME6, NPB, NSMF, NSUN4,
NUDT17, NWD1, OR2C3, OR2T2, OR4C46, OR4K1, OST4, OXSM, P2RX2, PABIR1, PACS1, PAGR1, PAK2, PALB2, PAQR3, PARP1, PAXIP1, PBLD, PCNT, PCNX3, PDCD5, PDCD6IP, PDCL, PDCL3, PDE12,
PDSS2, PEX1, PEX10, PEX12, PEX6, PFAS, PGBDF, PGLS, PGM3, PHF23, PHIP, PIK3R4, PITRM1, PLEKHM1, PMM2, PNKP, POLG, POLG2, POLR1G, POLR2M, PPME1, PPP6R3, PRDX2, PRKRIP1, PRPF39,
PRRC2A, PSG2, PSME3, PSTK, PTDSS1, PTK2, PUS1, PXN, PYM1, QRSL1, RAB10, RAB3A, RAB5C, RAB7A, RABIF, RARS2, RB1CC1, RBM10, RBP3, RCC1L, RCE1, REEP1, RFK, RGP1, RHOA,
RHOF, RIC8A, RICTOR, RIT1, RMND5A, RNASEH2C, RNF168, RNF207, RPRD1B, RPRD2, RPRML, RPUSD4, RRAGA, RRAGC, RRP36, RSPH9, RTN4IP1, RTRAF, RTTN, S1PR1, SAFB, SBK1, SCG5, SCO1, SCO2,
SCYL1, SDHAF1, SDHB, SELENOH, SEPHS2, SEPSECS, SEPTIN9, SGCA, SGCE, SGO2, SH3BP5L, SHROOM3, SLC25A5, SLC2A1, SLC35B2, SLC35D1, SLC3A2, SLC4A1AP, SLC4A7, SLC6A8, SLC7A5, SMARCA4, SMIM1, SMIM3, SMS,
SOCS3, SOS1, SPACDR, SPAG5, SPAG9, SPATA31A7, SPMIP6, SPNS1, SPTSSA, SREBF1, SSX5, ST6GALNAC6, STAG2, STEEP1, STK11, STRIP1, STT3A, SUCLG1, SUGP2, TADA1, TADA2B, TADA3, TAF5L, TAF6L, TAFAZZIN,
TBC1D10B, TBX6, TCERG1, TEDC1, TEDC2, TEPSIN, TFB1M, THEM5, THOC6, THUMPD1, TKT, TLN1, TM7SF2, TMEM11, TMEM230, TMEM82, TMSB10, TMX2, TOR4A, TOX4, TRAF2, TRMT10C, TRNAU1AP, TRNP1, TRUB2,
TSEN34, TSLIG3B, TSSK4, TTC19, TUBB4B, TUBE1, TUFM, TUSC2, TWNK, TXNRD1, TYRO3, UBA5, UBE2K, UBE2S, UBE2V1, UBIAD1, UBR2, UFL1, UFM1, UGP2, UQCC2, UQCC3, UQCRB, UQCRQ, USP18,
UVRAG, VCL, VMA21, VPS16, VPS29, VPS54, WARS2, WASHC2C, WDR26, WDR4, WDR59, WWTR1, XRCC1, XRCC2, XYLT2, YPEL1, ZBTB7A, ZDHHC11, ZFP36L1, ZFP36L2, ZNF143, ZNF217, ZNF658, ZNF730, ZNRD2,
ZRANB2

Gene set: LCAM1
